nucleosome (GO:0000786)
Rattus norvegicus, miEAA, GO Annotations indirect mature

microRNAs (2):
- rno-miR-181a-5p
- rno-miR-218a-5p
